Factor: IRF3 (interferon regulatory factor 3) (part 1 of 2)
Species: Homo sapiens
Database: GTRD 20.06
Method: at least one ChIP-seq meta-cluster of the factor in the promoter, -1000 to +100 bp from the transcription start site

Bound genes (4341):
AAMP, AAR2, AARS1, AASDHPPT, AASS, ABAT, ABCA10, ABCA11P, ABCA17P, ABCA2, ABCA3, ABCA7, ABCB6, ABCB8, ABCB9, ABCC10, ABCF2, ABHD13, ABHD17B, ABHD2, ABHD8, ABL2, ABR, ABTB2, AC002310.2,
AC002401.1, AC004771.4, AC004908.2, AC005261.3, AC005288.1, AC005523.1, AC005759.1, AC005786.2, AC006946.2, AC007029.1, AC007375.3, AC007834.1, AC008280.3, AC008443.3, AC008572.1, AC008667.3, AC008686.1, AC008750.5, AC008808.2, AC008897.2, AC009271.1, AC009403.2, AC010271.2, AC010319.3, AC010336.1,
AC010654.1, AC010776.3, AC011445.2, AC011473.2, AC011498.1, AC012313.9, AC012413.1, AC012508.2, AC013394.1, AC013565.3, AC015912.3, AC016152.1, AC018653.3, AC020922.4, AC021016.3, AC021549.1, AC022098.4, AC022154.1, AC022784.3, AC022916.1, AC023310.4, AC023509.3, AC024267.6, AC024575.1, AC025262.1,
AC026202.3, AC027307.1, AC027688.2, AC027779.1, AC069185.1, AC073050.1, AC073263.2, AC074032.1, AC074050.2, AC079834.2, AC079896.1, AC083880.1, AC084082.1, AC084125.1, AC087392.5, AC087664.1, AC087752.3, AC090826.2, AC091212.1, AC091271.1, AC091814.1, AC091965.1, AC092143.2, AC092279.1, AC092720.1,
AC092807.3, AC093249.2, AC093503.1, AC093512.1, AC096773.1, AC099520.2, AC103724.3, AC104117.3, AC104123.1, AC104564.2, AC105137.2, AC107294.3, AC110285.6, AC114808.2, AC120498.9, AC123905.1, AC127537.1, AC131235.3, AC132872.1, AC132872.2, AC134682.1, AC134772.1, AC135178.4, AC145285.6, AC231533.1,
AC233992.3, AC245014.1, ACACA, ACACB, ACAP2, ACAP3, ACAT1, ACAT2, ACBD3, ACBD4, ACBD7, ACKR2, ACLY, ACO2, ACOT8, ACP2, ACSF3, ACSL3, ACSS1, ACSS2, ACTB, ACTG1P25, ACTL6A, ACTMAP, ACTN1,
ACTN1-DT, ACTN3, ACTR1B, ACTR2, ACYP1, AD000671.3, ADAD2-AS1, ADAM9, ADAMTS1, ADAMTS3, ADAMTSL5, ADAP1, ADAP2, ADARB1, ADAT2, ADCY4, ADCY7, ADD1, ADGRA3, ADGRB2, ADGRF3, ADGRL1-AS1, ADIPOR1, ADIPOR2, ADNP,
ADNP-AS1, ADRM1, ADSS1, AEN, AF111167.1, AF129075.2, AFG2B, AFMID, AGAP3, AGBL1-AS1, AGBL5, AGFG2, AGK, AGK-DT, AGO3, AGPAT1, AGPAT2, AGPAT5, AHNAK, AIMP2, AIRIM, AK2, AK9, AKAP13, AKAP17A,
AKAP7, AKAP8, AKAP8L, AKR1B1, AKR1D1, AKR1E2, AKTIP, AL008635.1, AL021878.2, AL031665.2, AL034428.1, AL080276.2, AL109811.4, AL118558.3, AL121761.1, AL132655.3, AL135905.1, AL136361.1, AL138762.1, AL138966.2, AL139288.1, AL158152.2, AL158211.3, AL160313.1, AL161756.1,
AL162171.1, AL353708.3, AL355001.2, AL355075.3, AL356441.1, AL357033.3, AL358472.4, AL359711.2, AL359921.2, AL390037.1, AL449423.1, AL450442.1, AL451085.1, AL513320.1, AL592148.3, AL596087.3, AL596094.1, AL611929.1, AL645608.1, AL663074.1, AL731577.2, ALDH3A2, ALDH4A1, ALDH6A1, ALDOA,
ALG10, ALG10B, ALG11, ALG12, ALKAL2, ALKBH3, ALKBH5, ALKBH6, ALKBH7, ALOXE3, ALYREF, AMD1, AMDHD2, AMER1, AMH, AMMECR1, AMN1, AMN1-AS1, AMOT, ANAPC11, ANAPC15, ANAPC5, ANG, ANKHD1, ANKHD1-DT,
ANKHD1-EIF4EBP3, ANKMY2, ANKRD11, ANKRD11-AS2, ANKRD12, ANKRD13D, ANKRD16, ANKRD2, ANKRD23, ANKRD27, ANKRD34A, ANKRD39, ANKRD40, ANKRD49, ANKRD53, ANKRD54, ANKRD63, ANKS3, ANKZF1, ANO10, ANP32A, ANP32B, ANP32E, AP000462.1, AP000547.3,
AP000769.2, AP001437.1, AP003068.1, AP003419.2, AP004609.3, AP005329.3, AP006623.1, AP1G1, AP2A1, AP3B1, AP3D1, AP3M2, AP3S1, AP3S2, AP4M1, AP5Z1, APEX1, APLP2, APOA1, APOL6, APOO, APP, APP-DT, APPL1, APTR,
APTX, AQR, ARAF, ARAP1, ARFGAP1, ARFGAP2, ARFGAP3, ARFGEF1-DT, ARFGEF2, ARHGAP1, ARHGAP19, ARHGAP19-SLIT1, ARHGAP21, ARHGAP22, ARHGAP24, ARHGAP26, ARHGAP33, ARHGEF10, ARHGEF9, ARID1B, ARID2, ARID3A, ARID3B, ARID4A, ARID4B,
ARL13B, ARL16, ARL17B, ARL2, ARL2-SNX15, ARL4A, ARL6IP1, ARL6IP6, ARL8B, ARMC1, ARMC6, ARMC9, ARMH1, ARMH4, ARPC5, ARPC5L, ARRB1, ARRB2, ARRDC1, ARRDC4, ARTN, ARVCF, ASB16-AS1, ASF1B, ASIC2,
ASL, ASPH, ASPM, ASTN2, ATAD3A, ATE1, ATF2, ATF4, ATF6B, ATF7, ATF7-NPFF, ATF7IP, ATF7IP2, ATG101, ATG12, ATG2A, ATG4A, ATG5, ATG9A, ATM, ATOSA, ATP13A3, ATP13A4, ATP1B1, ATP2A1,
ATP2A1-AS1, ATP2B1, ATP2B3, ATP5F1B, ATP5F1D, ATP5F1E, ATP5IF1, ATP5MC1, ATP5PD, ATP6AP1, ATP6AP1-DT, ATP6AP2, ATP6V1E1, ATP6V1E2, ATP6V1G1, ATP7B, ATP8B3, ATPAF2, ATRX, ATXN1, ATXN2L, ATXN3, ATXN7L3, AURKA, AURKAIP1,
AURKB, AZIN2, B2M, B3GALT5, B3GALT5-AS1, B3GALT6, B3GNT4, B3GNT5, B4GALT5, B4GALT7, B9D1, B9D2, BABAM1, BACH2, BAD, BAG5, BAHCC1, BAHD1, BAIAP2, BAIAP2-DT, BAIAP3, BANF1, BAX, BAZ1B, BBC3,
BBIP1, BBS1, BBS10, BBS12, BBX, BCAR1, BCAR3, BCAS3, BCDIN3D, BCL2L1, BCL2L11, BCL2L13, BCL6, BCL7B, BEND3, BEND6, BET1, BICD2, BICRA, BICRA-AS2, BIRC3, BIVM, BLM, BLOC1S3, BMAL1,
BMF, BMP1, BMP6, BMS1P4, BMS1P4-AGAP5, BNIP3L, BNIP3P37, BORA, BORCS8, BPGM, BPIFB2, BRCA1, BRD10, BRD2, BRD8, BRF1, BRF2, BRI3, BRINP2, BRIP1, BRMS1, BRMS1L, BRPF3, BRWD3, BSG,
BTBD10, BTBD6, BTD, BTN2A1, BTN2A2, BTN2A3P, BTN3A3, BUB1, BUB3, BUD23, BX284668.6, BZW1, BZW2, C10orf143, C10orf88, C11orf98, C12orf60, C12orf76, C14orf93, C16orf86, C16orf95, C16orf95-DT, C17orf75, C19orf38, C19orf44,
C19orf47, C19orf53, C19orf67, C19orf73, C19orf81, C1GALT1, C1QTNF1-AS1, C1QTNF6, C20orf144, C20orf204, C21orf58, C21orf91, C22orf39, C2orf42, C2orf72, C2orf92, C3orf18, C5orf22, C7orf57, C9orf85, CAB39, CAB39L, CABIN1, CACNA1D, CACNA1G,
CACNA2D3, CACNB3, CACNB4, CACTIN-AS1, CADM1, CADM2, CALM1, CALM3, CALR, CALR3, CALU, CAMK2B, CAMKK1, CAMTA1, CAND1, CANX, CAPN10, CAPN10-DT, CAPN15, CAPS, CARMIL2, CARNMT1, CARS2, CASKIN2, CASP8AP2,
CAT, CAVIN3, CBX3, CBX5, CBX8, CCDC106, CCDC107, CCDC134, CCDC137, CCDC146, CCDC148, CCDC159, CCDC162P, CCDC167, CCDC190, CCDC191, CCDC28A, CCDC28A-AS1, CCDC30, CCDC51, CCDC57, CCDC61, CCDC66, CCDC77, CCDC85C,
CCDC88B, CCDC88C, CCDC88C-DT, CCDC89, CCDC92B, CCHCR1, CCL7, CCNA2, CCNB1, CCNB2, CCNE2, CCNF, CCNG1, CCNG2, CCNI, CCNJ, CCNK, CCNL2, CCNYL1, CCNYL2, CCSER1, CCT3, CCT6A, CCT6P1, CCT7,
CD101-AS1, CD164, CD46, CD70, CD99, CDC14B, CDC20, CDC20-DT, CDC23, CDC25A, CDC25C, CDC45, CDC6, CDCA2, CDCA3, CDCA5, CDCA7L, CDCA8, CDH22, CDIPT, CDIPTOSP, CDK1, CDK13, CDK16, CDK18,
CDK19, CDK2AP2, CDK4, CDK5, CDK5R2, CDK5RAP1, CDK5RAP3, CDKL5, CDKN2A, CDKN2B-AS1, CDKN2D, CDKN3, CDNF, CDON, CDR2, CDR2-DT, CDSN, CDX4, CEBPA, CEBPB-AS1, CEBPG, CELF3, CELF4, CELSR1, CELSR3,
CEMIP2, CEMP1, CENPA, CENPF, CENPI, CENPK, CENPM, CENPN, CENPU, CENPX, CEP131, CEP152, CEP164, CEP192, CEP20, CEP290, CEP41, CEP44, CEP57, CEP68, CEP70, CEP85, CEP89, CERS6, CETN2,
CETN3, CETN3-AS1, CFAP161, CFAP184, CFAP20, CFAP36, CFAP43, CFAP46, CFAP54, CFL1, CGGBP1, CGRRF1, CHAC1, CHAF1A, CHAMP1, CHCHD2, CHCHD3, CHCHD6, CHCHD7, CHCT1, CHD4, CHD6, CHD8, CHD9, CHEK2,
CHFR, CHILL1, CHIT1, CHKA, CHKB, CHKB-CPT1B, CHKB-DT, CHLSN, CHMP4A, CHN2, CHPF, CHTF18, CIC, CIDEB, CIITA, CIRBP, CISH, CIT, CITED2, CKAP2, CKAP2-DT, CKAP2L, CKAP5, CKS1B, CKS2,
CLASP1, CLCN3, CLCN6, CLCN7, CLDN15, CLDN4, CLIC1, CLK3, CLSPN, CLSTN3, CLTA, CLTB, CLTC, CLUH, CLUHP3, CMC2, CMKLR1, CNBP, CNEP1R1, CNGA4, CNN3, CNNM2, CNNM3, CNOT1, CNOT3,
CNOT6, CNTN1, CNTRL, COA8, COBL, COIL, COL11A2, COL18A1, COL1A1, COL4A1, COL5A1, COMMD2, COMMD9, COMTD1, COPE, COPS2, COPS3, COPS4, COPS7B, COPZ1, COQ10A, COQ4, COQ6, COQ7, COQ7-DT,
COQ8A, COQ8B, CORO7, CORO7-PAM16, COTL1, COX14, COX16, COX6B1, COX8A, COXFA4, CPD, CPSF1, CPSF2, CPT1B, CRAMP1, CREB3L2, CREB3L3, CREB3L4, CREBRF, CRELD1, CRELD2, CRIM1, CRKL, CRLF2, CROT,
CRTC3-AS1, CRYZL1, CS, CSE1L-DT, CSF2RB, CSKMT, CSRNP3, CSRP2, CSTB, CSTF1, CSTF2T, CSTPP1, CTDSP1, CTDSPL, CTH, CTIF, CTNNB1, CTNNBL1, CTNND1, CTNS, CTPS1, CTSA, CTTNBP2NL, CUTA, CWC15,
CWC27, CWF19L1, CXADR, CXorf58, CYB561, CYB5A, CYB5B, CYB5R5, CYCS, CYLD, CYP11A1, CYP1B1, CYP2R1, CYSRT1, CYTH1, CYTH2, DAB1, DACT3, DACT3-AS1, DAG1, DANCR, DAPK3, DAZAP2, DBF4, DBP,
DCAF11, DCAF15, DCAF4, DCAF7, DCAKD, DCBLD2, DCLRE1C, DCP1A, DCP2, DCTN3, DCTN4, DCTN5, DCTPP1, DCUN1D1, DCUN1D4, DCXR, DCXR-DT, DDA1, DDIAS, DDIT3, DDIT4, DDOST, DDX1, DDX19B, DDX24,
DDX39A, DDX41, DDX49, DDX50, DDX51, DDX56, DDX6, DDX60, DDX60L, DEDD2, DEF8, DENND2B, DENND6A, DENND6A-DT, DEPDC1B, DERL2, DERL3, DEUP1, DEXI, DFFB, DGAT1, DGCR8, DGLUCY, DHCR24, DHCR7,
DHCR7-DT, DHODH, DHRS7B, DHTKD1, DHX30, DHX33, DHX34, DHX38, DHX57, DHX58, DHX8, DIABLO, DIAPH1, DIAPH3, DICER1, DICER1-AS1, DIP2A, DIRC3, DIS3, DISC1, DLG1, DLG1-AS1, DLG4, DLGAP3, DLGAP4-AS1,
DLGAP5, DLX1, DLX2, DLX2-DT, DLX6, DMAC1, DMAP1, DMPK, DMWD, DMXL1, DNAAF3, DNAAF8, DNAH6, DNAI3, DNAI4, DNAJB1, DNAJB11, DNAJB5, DNAJB5-DT, DNAJB9, DNAJC11, DNAJC13, DNAJC14, DNAJC17, DNAJC2,
DNAJC27, DNAJC27-AS1, DNAJC3, DNAJC3-DT, DNAJC30, DNAJC4, DNAJC6, DNAL4, DNM1, DNM2, DNPEP, DNPH1, DOC2A, DOCK4, DOLPP1, DPEP3, DPF1, DPF3, DPH2, DPH3, DPM1, DPP3, DPP9, DPY19L3, DPY19L3-DT,
DPY19L4, DRC10, DRC3, DRC9, DRG2, DROSHA, DSCAM, DSE, DSG2, DST, DSTYK, DTWD1, DTX4, DTYMK, DUS1L, DUSP10, DUSP19, DUSP2, DUSP6, DUSP7, DUX4L35, DVL1, DVL2, DYNLL1, DYNLRB1,
DYRK1A, DYRK1B, E2F1, E2F3, E2F4, E2F6, E2F7, E2F8, EBP, ECE1, ECE2, ECHDC1, ECI1, ECSIT, ECT2, EDC4, EDDM13, EDEM1, EDEM3, EDF1, EDN3, EEA1, EEF1A1, EEF1A1P23, EEF1D,
EEF1E1, EEFSEC, EEIG1, EFCAB11, EFCAB12, EFCAB14, EFCAB6, EFCAB6-DT, EFNB2, EGLN2, EHBP1, EHD2, EHD4, EHMT1, EIF1, EIF1AD, EIF2A, EIF2AK3, EIF2AK3-DT, EIF2B2, EIF2B5, EIF2D, EIF3B, EIF3F, EIF4A1,
EIF4E, EIF4E3, EIF4G2, EIF5, EIF5A2, EIF5B, EIPR1, ELAC2, ELAVL1, ELAVL2, ELK1, ELMO1, ELMO2, ELOC, ELOVL2, ELOVL2-AS1, ELOVL5, ELP4, EMC4, EMC9, EME2, EMG1, EMG1-1, EML2, ENDOG,
ENGASE, ENKD1, ENO1, ENO1-AS1, ENSA, ENSG00000064489, ENSG00000100101, ENSG00000118990, ENSG00000120709, ENSG00000124593, ENSG00000130703, ENSG00000133961, ENSG00000149557, ENSG00000152926, ENSG00000164053, ENSG00000166272, ENSG00000171570, ENSG00000174403, ENSG00000176222, ENSG00000176700, ENSG00000179082, ENSG00000181705, ENSG00000182621, ENSG00000182912, ENSG00000183239,
ENSG00000185319, ENSG00000185960, ENSG00000186184, ENSG00000188185, ENSG00000196826, ENSG00000196951, ENSG00000197182, ENSG00000197912, ENSG00000200084, ENSG00000200475, ENSG00000203709, ENSG00000203761, ENSG00000204422, ENSG00000205794, ENSG00000206145, ENSG00000213297, ENSG00000213904, ENSG00000214106, ENSG00000214439, ENSG00000214796, ENSG00000215067, ENSG00000215146, ENSG00000215154, ENSG00000215790, ENSG00000216331,
ENSG00000216775, ENSG00000217268, ENSG00000219700, ENSG00000220600, ENSG00000223473, ENSG00000223478, ENSG00000223508, ENSG00000223669, ENSG00000223704, ENSG00000223734, ENSG00000223745, ENSG00000223768, ENSG00000223797, ENSG00000224032, ENSG00000224311, ENSG00000224505, ENSG00000224565, ENSG00000224786, ENSG00000226779, ENSG00000226819, ENSG00000226864, ENSG00000227080, ENSG00000227110, ENSG00000227543, ENSG00000227671,
ENSG00000227864, ENSG00000228141, ENSG00000228161, ENSG00000228323, ENSG00000228327, ENSG00000228350, ENSG00000228393, ENSG00000228404, ENSG00000229162, ENSG00000229273, ENSG00000229539, ENSG00000229582, ENSG00000229647, ENSG00000229931, ENSG00000229970, ENSG00000230068, ENSG00000230185, ENSG00000230310, ENSG00000230385, ENSG00000230955, ENSG00000231154, ENSG00000231188, ENSG00000231304, ENSG00000231404, ENSG00000231566,
ENSG00000232098, ENSG00000232265, ENSG00000232508, ENSG00000233058, ENSG00000233203, ENSG00000233396, ENSG00000233639, ENSG00000233797, ENSG00000233836, ENSG00000234043, ENSG00000234494, ENSG00000234509, ENSG00000234816, ENSG00000234911, ENSG00000235084, ENSG00000235501, ENSG00000235790, ENSG00000236107, ENSG00000236153, ENSG00000236200, ENSG00000236269, ENSG00000236617, ENSG00000237054, ENSG00000237298, ENSG00000237301,
ENSG00000237436, ENSG00000237753, ENSG00000237888, ENSG00000237977, ENSG00000238040, ENSG00000238290, ENSG00000239969, ENSG00000240050, ENSG00000240790, ENSG00000240875, ENSG00000242073, ENSG00000243023, ENSG00000243055, ENSG00000243696, ENSG00000244060, ENSG00000244239, ENSG00000244560, ENSG00000244676, ENSG00000245322, ENSG00000245552, ENSG00000245694, ENSG00000245958, ENSG00000246250, ENSG00000246982, ENSG00000248101,
ENSG00000248770, ENSG00000248925, ENSG00000248996, ENSG00000249157, ENSG00000249494, ENSG00000249572, ENSG00000249673, ENSG00000249740, ENSG00000249898, ENSG00000249942, ENSG00000250061, ENSG00000250299, ENSG00000250666, ENSG00000250910, ENSG00000251151, ENSG00000251298, ENSG00000251309, ENSG00000251535, ENSG00000251537, ENSG00000253603, ENSG00000253618, ENSG00000254553, ENSG00000254635, ENSG00000254692, ENSG00000254732,
ENSG00000254791, ENSG00000254966, ENSG00000255050, ENSG00000255073, ENSG00000255139, ENSG00000255198, ENSG00000255236, ENSG00000255311, ENSG00000255432, ENSG00000255507, ENSG00000255508, ENSG00000255513, ENSG00000255517, ENSG00000255552, ENSG00000255641, ENSG00000255819, ENSG00000255835, ENSG00000255916, ENSG00000256028, ENSG00000256100, ENSG00000256159, ENSG00000256407, ENSG00000256500, ENSG00000256632, ENSG00000257303,
ENSG00000257379, ENSG00000258101, ENSG00000258186, ENSG00000258325, ENSG00000258384, ENSG00000258465, ENSG00000258728, ENSG00000258957, ENSG00000258971, ENSG00000258982, ENSG00000259053, ENSG00000259251, ENSG00000259316, ENSG00000259354, ENSG00000259467, ENSG00000259522, ENSG00000259685, ENSG00000259826, ENSG00000259943, ENSG00000259962, ENSG00000260239, ENSG00000260249, ENSG00000260281, ENSG00000260342, ENSG00000260352,
ENSG00000260404, ENSG00000260441, ENSG00000260475, ENSG00000260657, ENSG00000260729, ENSG00000260735, ENSG00000260927, ENSG00000261067, ENSG00000261202, ENSG00000261242, ENSG00000261420, ENSG00000261487, ENSG00000261717, ENSG00000262099, ENSG00000262304, ENSG00000262481, ENSG00000262587, ENSG00000262879, ENSG00000263212, ENSG00000263620, ENSG00000263809, ENSG00000264538, ENSG00000264772, ENSG00000264920, ENSG00000265342,
ENSG00000265690, ENSG00000265818, ENSG00000266256, ENSG00000266969, ENSG00000266978, ENSG00000267001, ENSG00000267002, ENSG00000267179, ENSG00000267261, ENSG00000267268, ENSG00000267282, ENSG00000267314, ENSG00000267321, ENSG00000267334, ENSG00000267340, ENSG00000267383, ENSG00000267581, ENSG00000267676, ENSG00000267740, ENSG00000267751, ENSG00000268107, ENSG00000268163, ENSG00000268222, ENSG00000268266, ENSG00000268400,
ENSG00000268518, ENSG00000268744, ENSG00000268750, ENSG00000268790, ENSG00000268858, ENSG00000268870, ENSG00000268889, ENSG00000269038, ENSG00000269110, ENSG00000269307, ENSG00000269473, ENSG00000269476, ENSG00000269514, ENSG00000269533, ENSG00000269590, ENSG00000269859, ENSG00000270604, ENSG00000270607, ENSG00000270775, ENSG00000270808, ENSG00000271040, ENSG00000271888, ENSG00000271977, ENSG00000272145, ENSG00000272438,
ENSG00000272446, ENSG00000272556, ENSG00000272645, ENSG00000272647, ENSG00000272752, ENSG00000272869, ENSG00000272888, ENSG00000272931, ENSG00000273015, ENSG00000273049, ENSG00000273340, ENSG00000273654, ENSG00000273734, ENSG00000274259, ENSG00000274430, ENSG00000275038, ENSG00000275198, ENSG00000276229, ENSG00000276784, ENSG00000277072, ENSG00000277830, ENSG00000278013, ENSG00000278200, ENSG00000278952, ENSG00000279140,
ENSG00000279346, ENSG00000279365, ENSG00000279372, ENSG00000279407, ENSG00000279490, ENSG00000279491, ENSG00000279575, ENSG00000279602, ENSG00000279617, ENSG00000279753, ENSG00000279755, ENSG00000279803, ENSG00000280129, ENSG00000280132, ENSG00000280152, ENSG00000280177, ENSG00000280225, ENSG00000280331, ENSG00000280417, ENSG00000280571, ENSG00000280734, ENSG00000280778, ENSG00000281010, ENSG00000281311, ENSG00000282827,
ENSG00000282988, ENSG00000282995, ENSG00000282996, ENSG00000283549, ENSG00000283635, ENTPD1-AS1, ENTPD7, ENTPD8, EPB41, EPCIP, EPG5, EPHA2, EPHA4, EPHA7, EPHB3, EPM2AIP1, EPOR, EPS15, EPS8L2, ERAP1, ERBB2, ERC2, ERCC2, ERCC8, ERI2,
ERI3, ERICH1, ERRFI1, ERV3-1, ESCO2, ESPL1, ESR2, ESS2, ESYT1, ETF1, ETFB, ETV1, ETV3, ETV5, ETV6, EVI5L, EWSR1, EXD2, EXD3, EXOC4, EXOSC1, EXOSC2, EZH2, EZR-AS1, F11R,
FAAP24, FAHD1, FAIM2, FALEC, FAM110A, FAM111B, FAM117A, FAM117B, FAM120AOS, FAM156A, FAM161A, FAM168B, FAM174C, FAM185A, FAM193A, FAM199X, FAM204A, FAM217B, FAM220A, FAM222A, FAM222B, FAM227B, FAM228B, FAM32A, FAM3C,
FAM76A, FAM76B, FANCA, FANCM, FAR1, FASN, FASTKD3, FBH1, FBL, FBRS, FBRSL1, FBXL19, FBXL19-AS1, FBXL20, FBXO11, FBXO16, FBXO24, FBXO25, FBXO31, FBXO36, FBXO45, FBXO5, FCHO1, FCHSD2, FCRL2,
FDFT1, FDPS, FDXR, FEM1A, FEM1B, FENDRR, FER, FERMT3, FGD5-AS1, FGD6, FGF1, FH, FHIP1B, FHIT, FICD, FKBP11, FKBP14, FKBP15, FKBP2, FKBP3, FKBP5, FKBP8, FKBP9, FKBPL, FLAD1,
FLVCR1, FLVCR1-DT, FLYWCH2, FMC1-LUC7L2, FMN1, FMNL3, FNBP4, FNDC1-AS1, FNDC10, FNDC3A, FOS, FOSB, FOXA1, FOXA2, FOXJ1, FOXJ2, FOXK2, FOXO1, FOXRED1, FOXRED2, FPGS, FRA10AC1, FRAT1, FRG1, FRG1-DT,
FRG1CP, FRMD5, FRS3, FRYL, FSCN1, FSTL3, FTH1, FTL, FTSJ3, FUBP1, FUCA1, FUOM, FUS, FUT8, FXR2, FYN, FYTTD1, FZD1, FZD2, G3BP1, G3BP2, GAA, GABRG3, GAD1, GADD45A,
GADD45B, GALE, GALK2, GALNT10, GALNT18, GALNT2, GALT, GAPVD1, GARIN3, GARNL3, GART, GAS2L3, GATA2, GATAD2A, GATAD2B, GATM, GBA1, GBA1LP, GBF1, GCA, GCAT, GCDH, GCH1, GCLM, GCSH,
GDF7, GDI2, GEMIN6, GEMIN7, GET3, GET4, GFER, GFM2, GFPT1, GGCT, GGNBP2, GGPS1, GHET1, GHITM, GID4, GIN1, GINS1, GINS2, GINS4, GIPC1, GK5, GLA, GLB1, GLCCI1, GLCE,
GLO1, GLRX5, GLS, GLS2, GLTC1, GLTP, GLUD1P3, GLUL, GLYATL1-AS1, GLYR1, GMDS, GMDS-DT, GMEB2, GMFG, GMNN, GMPPB, GNA11, GNA12, GNAI2, GNAS-AS1, GNAZ, GNB2, GNG11, GNS, GOLGA3,
GOLGB1, GOLIM4, GOLPH3L, GOLT1B, GOT1, GOT1-DT, GPC2, GPHA2, GPR108, GPR137, GPR137C, GPR176, GPR176-DT, GPR180, GPR27, GPR85, GPX4, GRB2, GRIN2B, GRIPAP1, GRK6, GRN, GRPEL1, GRPEL2, GRSF1,
GSAP, GSK3B, GSK3B-DT, GSN, GSTA4, GSTCD, GSTM5, GSTO2, GTF2E1, GTF2H1, GTF2H4, GTF2IP12, GTF2IRD1P1, GTF3C1, GTF3C3, GTF3C5, GTPBP1, GTPBP3, GTPBP6, GTSE1, GTSE1-DT, GUCD1, GUCY1B1, GYS1, H1-2,
H1-4, H1-5, H1-8, H2AC10P, H2AC11, H2AC12, H2AC13, H2AC14, H2AC15, H2AC16, H2AC17, H2AC20, H2AC21, H2AC25, H2AC4, H2AC6, H2AC7, H2AC8, H2AJ, H2AX, H2AZ1, H2AZ2, H2AZ2-DT, H2BC10, H2BC11,
H2BC12, H2BC13, H2BC14, H2BC15, H2BC16P, H2BC17, H2BC18, H2BC21, H2BC26, H2BC27P, H2BC3, H2BC4, H2BC5, H2BC6, H2BC7, H2BC8, H2BC9, H3-3B, H3C1, H3C10, H3C11, H3C12, H3C13, H3C4, H3C6,
H3C7, H4C1, H4C11, H4C12, H4C13, H4C16, H4C2, H4C3, H4C4, H4C5, H4C8, HABP4, HACL1, HACL2, HAGH, HAGHL, HAPSTR1, HAUS7, HAUS8, HAVCR2, HBP1, HCG18, HCG25, HCP5, HDAC1,
HDAC11, HDAC11-AS1, HDAC4, HDAC4-AS1, HDGF, HDGFL2, HDHD5, HDHD5-AS1, HDLBP, HEATR5A, HEATR5A-DT, HELB, HELQ, HERC3, HERC5, HERPUD1, HES1, HES6, HEXA, HEXA-AS1, HEXD, HEXIM1, HEXIM2, HGH1, HGS,
HIBADH, HIF1A, HIF1AN, HIF3A, HIGD1A, HIKESHI, HINFP, HINT2, HIP1, HIPK3, HIRA, HIST1H3B, HIST1H3C, HJURP, HK2, HK2-DT, HLA-A, HLA-B, HLA-C, HLA-E, HLA-F-AS1, HLA-L, HLTF, HMBOX1, HMG20A,
HMG20B, HMGB1, HMGB2, HMGB3, HMGCR, HMGCS1, HMGN1, HMGN2, HMGN3, HMGN5, HMMR, HMX1, HNRNPA0, HNRNPA1, HNRNPA2B1, HNRNPA3, HNRNPAB, HNRNPC, HNRNPH1, HNRNPH2, HNRNPK, HNRNPL, HNRNPLL, HNRNPR, HNRNPUL1,
HNRNPUL2, HNRNPUL2-BSCL2, HOMEZ, HOXB-AS1, HOXB2, HOXB3, HOXC10, HOXC12, HOXC4, HOXC5, HOXD9, HPS5, HRAS, HRH3, HS2ST1, HS3ST4, HSCB, HSD11B1L, HSD17B12, HSD17B14, HSD17B8, HSF2, HSF4, HSP90AB1, HSP90B1,
HSPA14, HSPA1A, HSPA1L, HSPA2, HSPA2-AS1, HSPA5, HSPA5-DT, HSPA8, HSPA8P6, HSPB6, HSPH1, HTT, HTT-AS, HUWE1, HYCC1, HYCC2, HYDIN, HYKK, HYLS1, HYOU1, IARS1, IBA57, IBA57-DT, IBTK, ICA1
